CCNYL1
Homo sapiens, miEAA, NPInter mature

microRNAs (27):
- hsa-miR-515-3p
- hsa-miR-100-5p
- hsa-miR-323b-3p
- hsa-miR-3152-3p
- hsa-miR-16-2-3p
- hsa-miR-587
- hsa-miR-568
- hsa-miR-593-3p
- hsa-miR-98-5p
- hsa-miR-146a-3p
- hsa-miR-2113
- hsa-miR-195-3p
- hsa-miR-3529-5p
- hsa-miR-374a-3p
- hsa-miR-2054
- hsa-miR-3144-3p
- hsa-miR-122-3p
- hsa-miR-338-3p
- hsa-miR-323a-3p
- hsa-miR-379-3p
- hsa-miR-1270
- hsa-miR-140-3p
- hsa-miR-4280
- hsa-miR-802
- hsa-miR-508-3p
- hsa-miR-649
- hsa-miR-193a-3p
